increased neuronal autofluorescent lipopigment
Homo sapiens, Harmonizome dataset HPO Gene-Disease Associations

Lipofuscin, a generic term applied to autofluorescent lipopigment, is a mixture of protein and lipid that accumulates in most aging cells, particularly those involved in high lipid turnover (e.g., the adrenal medulla) or phagocytosis of other cell types (e g., the retinal pigment epithelium or RPE; macrophage). This term pertains if there is an increase in the neuronal accumulation of lipofuscin (also known as autofluorescent lipoprotein) more than expected for the age of the patient. (Human Phenotype Ontology, HP_0002074)

Link: http://compbio.charite.de/hpoweb/showterm?id=HP:0002074
Set type: phenotype
Association: gene-phenotype associations by mapping disease genes to disease phenotypes
Measurement: association by data aggregation

Genes (8):
- CLN3 (CLN3 lysosomal/endosomal transmembrane protein, battenin)
- CLN5 (CLN5 lysosomal BMP synthase)
- CLN6 (CLN6 transmembrane ER protein)
- CLN8 (CLN8 transmembrane ER and ERGIC protein)
- CTSD (cathepsin D)
- DNAJC5 (DnaJ heat shock protein family (Hsp40) member C5)
- PPT1 (palmitoyl-protein thioesterase 1)
- TPP1 (tripeptidyl peptidase 1)
